# Monocyte, Fetal liver

Organism: Homo sapiens
Source: CellMarker 2.0
Tissue: Fetal liver
Condition: normal

Marker genes (5):
- CCR2 (C-C motif chemokine receptor 2): experiment (PMID 32690901)
- FCGR1A (Fc gamma receptor Ia): reported as CD64; experiment (PMID 35019940)
- S100A8 (S100 calcium binding protein A8): experiment (PMID 32690901)
- SELL (selectin L): reported as CD62L; experiment (PMID 32690901)
- THBD (thrombomodulin): reported as CD141; experiment (PMID 35019940)

Cell Ontology: CL:0000576
Papers: Comparative analysis of cell lineage differentiation during hepatogenesis in humans and mice at the single-cell transcriptome level. Cell research 2020 (PMID 32690901) | CD116+ fetal precursors migrate to the perinatal lung and give rise to human alveolar macrophages. The Journal of experimental medicine 2022 (PMID 35019940)
